Cynomys ludovicianus: curated Gene Ontology annotations
Source: UniProt-GOA
Evidence codes: ISS sequence or structural similarity

mitochondrial inner membrane (cellular component, GO:0005743)
- MT-CYB (Cytochrome b): located in, ISS
